anemia
Homo sapiens, Harmonizome dataset DISEASES Curated Gene-Disease Association Evidence Scores

A reduction in the number of circulating erythrocytes or in the quantity of hemoglobin. (Experimental Factor Ontology, EFO_0004272)

Set type: disease
Association: gene-disease associations by integrating evidence from manual literature curation
Measurement: association by literature curation

Genes (68):
ACSL4, ADA, AK1, ALAS2, ALDOA, ANK1, BPGM, BRCA2, BRIP1, C3, CD46, CD59, CDAN1, CENPS, CFB, CFH, CFHR5, CFI, DGKE, EPB41, EPB42, ERCC4, FANCA, FANCB, FANCC,
FANCD2, FANCE, FANCF, FANCG, FANCI, FANCL, FANCM, G6PD, GCLC, GPI, GSS, HBA1, HBA2, HBB, HFE, KCNE5, KLF1, LPIN2, PALB2, PGK1, PIEZO1, PKLR, RAD51C, RPL11, RPL15,
RPL26, RPL35A, RPL5, RPS10, RPS17, RPS19, RPS24, RPS26, RPS29, RPS7, SEC23B, SLC4A1, SLX4, SPTA1, SPTB, STRA13, THBD, TPI1
